Organism: Drosophila melanogaster
Source: Alliance of Genome Resources curated wild-type expression

Genes expressed here (1):
- spir (spire): (embryonic stage 14, RNA in situ) PMID:22129300

Structure: embryonic ventral' sensory organ precursor cluster
Ventrolateral cluster of sensory organ precursor cells, located dorsally within the embryonic ventral sensory organ precursor cluster group (Bodmer and Jan, 1987; Ghysen et al., 1986).
Identifier: FBbt:00059202
Parent terms: is a peripheral nervous system precursor cluster; part of embryonic ventral sensory organ precursor cluster group
